Organism: Rattus norvegicus
Source: Alliance of Genome Resources disease annotations
Evidence codes: IEA electronic annotation

Associated genes (10):
- Asxl1 (ASXL transcriptional regulator 1): implicated via orthology, IEA based on Asxl1 (Mmu), asxl1 (Dre)
- Ddx41 (DEAD-box helicase 41): implicated via orthology, IEA based on DDX41 (Hsa)
- Etv6 (ETS variant transcription factor 6): implicated via orthology, IEA based on ETV6 (Hsa)
- LOC100912568 (probable ATP-dependent RNA helicase DDX41-like): implicated via orthology, IEA based on DDX41 (Hsa)
- Csf3r (colony stimulating factor 3 receptor): marker via orthology, IEA based on CSF3R (Hsa)
- Ddx41l1 (DEAD-box helicase 41 like 1): implicated via orthology, IEA based on DDX41 (Hsa)
- Cbl (Cbl proto-oncogene): implicated via orthology, IEA based on cbl (Dre)
- Pdgfrb (platelet derived growth factor receptor beta): implicated via orthology, IEA based on PDGFRB (Hsa), Pdgfrb (Mmu)
- Tet2 (tet methylcytosine dioxygenase 2): implicated via orthology, IEA based on TET2 (Hsa)
- Jak2 (Janus kinase 2): implicated via orthology, IEA based on Jak2 (Mmu)

Further genes annotated to more specific terms (17):
- Bcl2l1 (Bcl2-like 1)
- Calr (calreticulin)
- Cd36 (CD36 molecule)
- Cd40lg (CD40 ligand)
- Elane (elastase, neutrophil expressed)
- Epor (erythropoietin receptor)
- Gata1 (GATA binding protein 1)
- Gsr (glutathione-disulfide reductase)
- Gstm1 (glutathione S-transferase mu 1)
- Gstm2 (glutathione S-transferase mu 2)
- Hfe (homeostatic iron regulator)
- Mpl (MPL proto-oncogene, thrombopoietin receptor)
- Myb (MYB proto-oncogene, transcription factor)
- Sh2b3 (SH2B adaptor protein 3)
- Thpol1 (thrombopoietin like 1)
- Vcam1 (vascular cell adhesion molecule 1)
- Vwf (von Willebrand factor)

Disease: myeloproliferative neoplasm
A myeloid neoplasm that is characterized by a group of slow growing blood cancers in which large numbers of abnormal red blood cells, white blood cells, or platelets grow and spread in the bone marrow and the peripheral blood.
Identifier: DOID:2226
Synonyms: chronic myeloproliferative disease; chronic myeloproliferative disorder; CMPD; CMPD, U; Myeloproliferative Neoplasms
Parent terms: is a myeloid neoplasm
Child terms with annotated genes: transient myeloproliferative syndrome (1); essential thrombocythemia (11); polycythemia vera (9)
